# cellular response to follicle-stimulating hormone stimulus

Organism: Rattus norvegicus
Source: Gene Ontology annotations
Aspect: biological process
Evidence codes: IDA direct assay; IEA electronic annotation; IEP expression pattern; ISO sequence orthology; ISS sequence or structural similarity

Any process that results in a change in state or activity of a cell (in terms of movement, secretion, enzyme production, gene expression, etc.) as a result of a follicle-stimulating hormone stimulus.

Genes annotated directly (27):
- Plat (plasminogen activator, tissue type): involved in, IEP PMID:3102470
- Cyp11a1 (cytochrome P450, family 11, subfamily a, polypeptide 1): involved in, IEP PMID:20810564
- Egr1 (early growth response 1): involved in, IEP PMID:12021067
- Pgr (progesterone receptor): involved in, IEP PMID:8344215
- Id2 (inhibitor of DNA binding 2): involved in, IEP PMID:14761970
- Pawr (pro-apoptotic WT1 regulator): involved in, IEP PMID:17219052
- Serpine1 (serpin family E member 1): involved in, IEP PMID:9716558
- Ppargc1a (PPARG coactivator 1 alpha): involved in, IDA PMID:18511507
- Ccnd2 (cyclin D2): involved in, IEP PMID:15613482
- Gata1 (GATA binding protein 1): involved in, IEP PMID:11861504
- Notch1 (notch receptor 1): involved in, IEA; ISO
- Gclm (glutamate cysteine ligase, modifier subunit): involved in, IEP PMID:18042181
- Hmgcs1 (3-hydroxy-3-methylglutaryl-CoA synthase 1): involved in, IEP PMID:19196834
- Akr1c3 (aldo-keto reductase family 1, member C3): involved in, IEP PMID:2994767
- Tf (transferrin): involved in, IEP PMID:15831523
- Inhba (inhibin subunit beta A): involved in, IDA PMID:19464342
- Ednra (endothelin receptor type A): involved in, ISO
- Ppp2ca (protein phosphatase 2 catalytic subunit alpha): involved in, IEP PMID:18372231
- Edn1 (endothelin 1): involved in, IEA; ISO
- Por (cytochrome p450 oxidoreductase): involved in, IEP PMID:19077323
- Star (steroidogenic acute regulatory protein): involved in, IEP PMID:20810564
- Bard1 (BRCA1 associated RING domain 1): involved in, IEP PMID:15240424
- Hsd3b1 (hydroxy-delta-5-steroid dehydrogenase, 3 beta- and steroid delta-isomerase 1): involved in, IEP PMID:20810564
- Ar (androgen receptor): involved in, IEP PMID:2502458
- Gclc (glutamate-cysteine ligase, catalytic subunit): involved in, IEP PMID:18042181
- Cyp19a1 (cytochrome P450, family 19, subfamily a, polypeptide 1): involved in, IEP PMID:20810564
- Fshr (follicle stimulating hormone receptor): involved in, ISS; IEA; ISO

Genes annotated directly: acts upstream of or within, ISO (6):
Gata4, Epha8, Efna5, Pde4d, Epha3, Epha5

Identifier: GO:0071372
Synonyms: cellular response to follicle stimulating hormone stimulus; cellular response to FSH stimulus
Parent terms: is a response to follicle-stimulating hormone; is a cellular response to gonadotropin stimulus
